# nuclear body

Organism: Dictyostelium discoideum
Source: Gene Ontology annotations
Aspect: cellular component
Evidence codes: IBA biological aspect of ancestor; IDA direct assay

Membraneless organelle present in the nucleoplasm and usually visible by confocal microscopy.

Genes annotated directly (3):
- DDB_G0291015 (LSM domain-containing protein): is active in, IBA
- DDB_G0277375 (C2H2-type zinc finger-containing protein): is active in, IBA
- hcpA (HP1-like protein): located in, IDA PMID:20600701

Further genes annotated to more specific terms (21):
DDB_G0269692, DDB_G0269832, DDB_G0275089, DDB_G0276855, DDB_G0278819, DDB_G0279263, DDB_G0283719, DDB_G0288547, DDB_G0290275, DDB_G0292920, DDB_G0293924, gemin1, gemin2, gemin5, helB1, pho2A, prpf4B, prpf8, smu1, thoc7, u2af2

Identifier: GO:0016604
Parent terms: is a intracellular membraneless organelle; part of nucleoplasm
Child terms with annotated genes: PML body (3); Gemini of Cajal bodies (3); nuclear ribonucleoprotein granule (15)
